Organism: Aspergillus nidulans FGSC A4
Source: Gene Ontology annotations
Aspect: biological process
Evidence codes: IEA electronic annotation

Genes annotated directly: involved in, IEA (7):
ANIA_06526, ANIA_04584, ala1, ANIA_10393, ANIA_00705, ANIA_10195, ANIA_03702

GO term: aminoacyl-tRNA metabolism involved in translational fidelity
Any process which detects an amino-acid acetylated tRNA is charged with the correct amino acid, or removes incorrect amino acids from a charged tRNA. This process can be performed by tRNA synthases, or by subsequent reactions after tRNA aminoacylation.
Identifier: GO:0106074
Parent terms: is a tRNA metabolic process; is a regulation of translational fidelity
